Organism: Mus musculus
Source: Gene Ontology annotations
Aspect: biological process
Evidence codes: IBA biological aspect of ancestor

Genes annotated directly (3):
- Ctps2 (cytidine 5'-triphosphate synthase 2): involved in, IBA
- Umps (uridine monophosphate synthetase): involved in, IBA
- Ctps1 (cytidine 5'-triphosphate synthase 1): involved in, IBA

Further genes annotated to more specific terms (7):
- Cad (carbamoyl-phosphate synthetase 2, aspartate transcarbamylase, and dihydroorotase)
- Cmpk1 (cytidine/uridine monophosphate kinase 1)
- Cps1 (carbamoyl-phosphate synthetase 1)
- Dhodh (dihydroorotate dehydrogenase)
- Mtor (mechanistic target of rapamycin kinase)
- Shmt1 (serine hydroxymethyltransferase 1 (soluble))
- Tyms (thymidylate synthase)

GO term: pyrimidine nucleobase biosynthetic process
The chemical reactions and pathways resulting in the formation of pyrimidine nucleobases, 1,3-diazine, organic nitrogenous bases.
Identifier: GO:0019856
Synonyms: pyrimidine base anabolism; pyrimidine base biosynthesis; pyrimidine base biosynthetic process; pyrimidine base formation; pyrimidine base synthesis
Parent terms: is a pyrimidine nucleobase metabolic process; is a nucleobase biosynthetic process; is a pyrimidine-containing compound biosynthetic process
Child terms with annotated genes: 'de novo' pyrimidine nucleobase biosynthetic process (8)
